Organism: Homo sapiens
Source: Enrichr library HuBMAP ASCT plus B augmented w RNAseq Coexpression
Set type: marker genes of a cell type
Resource: https://hubmapconsortium.github.io/ccf-asct-reporter/

Genes (105):
ITGA9 LAPTM5 TEK ROBO4 SPARCL1 FCN3 C7 CLEC14A RNASE1 ALDH2 PALMD FGD5 CFH CALCRL CCL15-CCL14 C6 MYCT1 KDR IGF1 CYYR1 AQP1 SLCO2A1 LYVE1 ECSCR MOGAT2
NTS CCL21 FMO2 FHL5 C1S A2M NUPR1 COX4I2 PLVAP ADH1C SLC40A1 BCL6B SLCO2B1 TMEM176A CXCL14 TFF3 REM1 CCL14 PIGR CFI FABP4 ASPN VCAM1 OTC MAOB
DNASE1L3 ACVRL1 CDH5 FABP1 FMOD TDRD10 AQP7 CXCL9 SELE CCL19 TPSAB1 DCN APOB GIPC2 CCL18 EMCN PTPRB C1QC IL33 SHE NOTCH4 TSPAN8 DPT MYH11 ADGRF5
ALDH1A1 C2CD4B TFPI CP C1QA ARHGEF15 RAMP2 ADGRL4 VWF SERPING1 GJA4 C1QTNF5 ADH1B PCK1 MRC1 FABP5 CD34 MMRN2 PROX1 GGT5 UBD TIE1 ERG SLC5A1 RAMP3
PLA2G2A C1QB ALDOB MMRN1 APLNR

Gene list: Lymphatic Endothelial Cell (id:367)
